CTCFL (CCCTC-binding factor like)
Homo sapiens, ChEA3 tissue library, colon

Content: genes co-expressed with the factor in samples of this tissue

Co-expressed genes (300):
EPPIN, ERVW-1, AC008072.1, FBXO15, CACNB4, ZNF471, AP002962.1, MCF2L2, TOGARAM2, TRAPPC3L, KIR3DX1, ZNF780A, RPS4XP5, CFAP251, SLC1A6, SPTLC3, TIGD1, CFAP69, GPR137C, KIF6, KCNA7, AKR1B15, SCRG1, ST8SIA5, CCDC169,
TMEM213, KLRD1, CYB5R5, PLEKHD1, CFAP221, NXNL2, FGF13, LDHAL6CP, SPATA6L, RP11-484L7.2, ZYG11A, ZC3H11D, EFCAB6, CCDC30, GALR1, RGSL1, ADAMTS16, CCDC144A, SRD5A1, LINC02898, CLN5, HNRNPA1P54, HTN1, GRM6, AGBL1,
CTD-2206N4.4, CYP46A1, PINLYP, TPTE, TMPRSS11B, ATP5F1AP10, LCLAT1, KCNV1, HTRA4, PCDHA4, IQCF3, CASP14, ZFP42, OLA1P3, NTRK3, POTEC, EML6, PGBD2, UNC13C, TCAF2, PKD1L2, ANKRD30A, SSTR2, KCNH5, MGAT4C,
UNC80, ZNF445, ZNF285, TECRL, KCNMB3, GLB1L3, OPRM1, L2HGDH, SLFN12L, CTD-2554C21.2, CACNA1A, ZNF99, ADAM32, TTC34, CCDC122, CLLU1, GOLGA8IP, MTRFR, TMC2, RP5-1000K24.2, AP003068.18, RP11-44F14.1, RP11-574M7.1, SULT1C5P, ZNF37BP,
ZNF493, LDHAL6A, TPH2, NOPCHAP1, ADGRD2, CNDP1, UNC45B, YWHAQP5, SV2C, TCTN1, FAM228B, ASPA, HRH4, CCL16, SLC7A14, CIMIP5, SFXN2, CDK4P1, SLC22A25, ANKRD20A3P, INTU, ZNF826P, SLC24A2, ZNF382, TEX35,
C2orf92, DYNAP, BTBD7P1, ZNF626, ZNF542P, RP11-453N18.1, RDH16, ZNF37A, PPP5D1P, GLIPR1L2, GCSAML, C2orf81, GTF2IP7, RILPL1, ZNF480, FBXW12, NANOG, MAGI2, PGBD4, ZNF667, PRDM14, SEC14L3, SLC22A2, AP006285.1, AP006285.2,
KCNB1, ZDHHC15, CSMD3, ZNF568, EFCAB3, APOL4, PLA2G4D, TTC7B, CPN2, SEC14L6, FAR2P1, GOLGA8G, CFL1P1, A2ML1, BSND, AC000367.1, ANKRD18B, XRCC2, ZSCAN30, TNFRSF9, KYNU, TBC1D7, SRARP, FYB2, CNBD1,
SLC12A3, SLITRK5, NPFFR1, GADL1, ZKSCAN3, PLA2G2C, OR7D2, PARP15, SCD5, ANKRD20A19P, CFAP107, APELA, WHAMMP2, ZNF562, POU5F2, SNTG1, DRC8, TRMT9B, PATE4, KRTAP9-6, STK33, C12orf60, AL023806.1, CFAP74, AC008132.13,
HYDIN, XKR5, GRM7, DELEC1, AC004076.7, SLC4A8, TMEM78, ETFBKMT, ZNF419, DNMT3A, ANKLE1, FAM151B, ZNF333, GVQW1, ACBD7, NEGR1, GRM1, CD300LD, KIN, DENND2C, CCDC144BP, FAM47E, ZAN, ARHGAP28, ANKRD20A8P,
METTL6, CHRM5, NFX1, KRT18P59, RP11-99A14.1, RP11-169L17.3, PLEKHA1, PCDH15, SLC36A3, RP11-74M13.4, CYP4F8, CEP89, SAG, CREG2, FAM241A, CCDC38, PUS7L, MORN3, INO80C, BEST3, RP11-58E21.1, AVL9, CRPPA, MYO16, TP63,
MGAT4EP, VWA5B1, AP4S1, EFHC1, WTIP, BEND6, FBXO48, STRC, VN2R3P, PDE11A, RHD, ZNF233, CTD-2062F14.2, SUCLG2P4, EFCAB12, ZNF225, ZNHIT3, RP11-455G16.1, TMPRSS12, ZNF774, TCF23, OPA3, PNLIPRP1, PLEKHA5, RP11-386I23.1,
PPIAL4G, TPRXL, DRAXIN, TERB1, LCMT2, USP8, ZNF670-ZNF695, CEP126, FRMPD2, CTB-167G5.6, CRB1, KLF8, OR11A1, TRIM73, FAM227A, RP11-241F15.3, CYP1A2, TEX9, SLC4A5, TPTEP1, SLC16A10, SLC19A4P, ADCY2, ATAD3C, CFAP92
